# regulation of dopamine secretion

Organism: Xenopus laevis
Source: Gene Ontology annotations
Aspect: biological process
Evidence codes: IEA electronic annotation

Any process that modulates the frequency, rate or extent of the regulated release of dopamine.

Genes annotated directly (2):
- snca.S (synuclein alpha S homeolog): acts upstream of or within, IEA
- snca.L (synuclein alpha L homeolog): acts upstream of or within, IEA

Identifier: GO:0014059
Parent terms: is a regulation of catecholamine secretion
Regulates: regulates dopamine secretion
